Gene list: MP:0001613 abnormal vasodilation
Species: Mus musculus
Database: Enrichr library MGI Mammalian Phenotype 2017
Set type: genes associated with a phenotype

Genes (23):
Adipoq, Gucy1b1, Gucy1a1, Cbs, Esr1, Kcnj2, Vim, Npr1, Ddah1, Nox1, Rora, Poldip2, Ido1, Spp1, Pecam1, Gata5, Ece1, Zfp36, Cav1, Ptger2, P2rx4, Trpv4, Chrm5
